Organism: Mus musculus (genes given as human orthologs)
Source: Harmonizome dataset MPO Gene-Phenotype Associations
Set type: phenotype
Association: gene-phenotype associations from phenotyping studies of knockout mice
Measurement: association by various assays depending on phenotype

Genes (39):
- ACVRL1 (activin A receptor like type 1)
- AHR (aryl hydrocarbon receptor)
- ARSG (arylsulfatase G)
- CCR1 (C-C motif chemokine receptor 1)
- CCR5 (C-C motif chemokine receptor 5)
- CP (ceruloplasmin)
- CSF1 (colony stimulating factor 1)
- CTBS (chitobiase)
- ENTPD5 (ectonucleoside triphosphate diphosphohydrolase 5)
- FOXM1 (forkhead box M1)
- FOXP3 (forkhead box P3)
- GLMP (glycosylated lysosomal membrane protein)
- GNMT (glycine N-methyltransferase)
- HGF (hepatocyte growth factor)
- HSPG2 (heparan sulfate proteoglycan 2)
- JAK1 (Janus kinase 1)
- JARID2 (jumonji and AT-rich interaction domain containing 2)
- LIPA (lipase A, lysosomal acid type)
- MAN2B1 (mannosidase alpha class 2B member 1)
- MANBA (mannosidase beta)
- MAP2K4 (mitogen-activated protein kinase kinase 4)
- MED1 (mediator complex subunit 1)
- MET (MET proto-oncogene, receptor tyrosine kinase)
- MPV17 (mitochondrial inner membrane protein MPV17)
- MTF1 (metal regulatory transcription factor 1)
- MYB (MYB proto-oncogene, transcription factor)
- NAGLU (N-acetyl-alpha-glucosaminidase)
- NEU1 (neuraminidase 1)
- NGFR (nerve growth factor receptor)
- NOTCH1 (notch receptor 1)
- NR1H4 (nuclear receptor subfamily 1 group H member 4)
- PRKAG1 (protein kinase AMP-activated non-catalytic subunit gamma 1)
- RAF1 (Raf-1 proto-oncogene, serine/threonine kinase)
- RB1 (RB transcriptional corepressor 1)
- RFX5 (regulatory factor X5)
- SLC20A1 (solute carrier family 20 member 1)
- SPTA1 (spectrin alpha, erythrocytic 1)
- UACA (uveal autoantigen with coiled-coil domains and ankyrin repeats)
- ZDHHC13 (zDHHC palmitoyltransferase 13)

Set: abnormal liver sinusoid morphology
any structural anomaly of the hepatic distensible vascular blood channels lined with highly fenestrated endothelial cells that function to exchange fluids, nutrients, proteins and wastes (Mammalian Phenotype Ontology, MP_0008989)
Link: http://www.informatics.jax.org/searches/Phat.cgi?id=MP:0008989
